# superficial keratitis

Organism: Homo sapiens
Source: Harmonizome dataset DISEASES Text-mining Gene-Disease Association Evidence Scores
Set type: disease
Association: gene-disease associations from automated text-mining of biomedical literature
Measurement: association by text-mining

Genes (20):
SRCIN1, PRKACB, HLA-DRB1, CD8B, KCNAB2, PRSS21, SLC6A1, CFD, IFNA2, NR0B1, TGFBI, OAT, MLX, TAT, CMA1, TNC, CST3, PLAU, CSN1S1, LYZ
